Organism: Homo sapiens
Source: Harmonizome dataset CCLE Cell Line Gene Mutation Profiles
Set type: cell line
Association: gene-cell line associations by mutation of gene in cell line
Measurement: gene mutation by hybrid capture sequencing

Genes (120):
TP63, ALPK1, MUSK, BRSK2, BTRC, TSSK3, PAX7, TRPM6, MAP3K14, TG, CDK11B, BRCA2, MECOM, CHD8, TRIM42, GRIA3, CTBP2, LATS2, KALRN, XPA, TRPS1, NTSR1, ABCC4, NPM1, PEAK1,
PRKCB, CHIC2, NR1H2, TNRC6B, MYLK4, RPS6KA5, TMEM123, PAX3, NCAM1, MAPK14, RIPK2, SMC2, CSPP1, IKZF1, FN1, RPS6KB1, AKAP12, ETV1, NPAP1, HEPH, GUCY2C, PGR, PDE4DIP, DACH1, ATP11A,
ADAM28, MGA, NEDD8, FBN1, CYFIP1, MAML3, GSDME, BCR, FUS, AAK1, EPHA6, MAST2, TSHR, TP53, ITPR2, HBD, HIF1A, CLTCL1, CDKL3, PRKDC, ROBO2, STK32C, KNL1, VEGFC, MUTYH,
GLI3, FGFR3, HSP90B1, DYRK1A, TLR4, STK31, KRAS, KAT6B, ADCK1, MAP3K1, FMN2, COL1A1, PIK3C2G, NOTCH1, EPHB2, TTN, HDAC2, PIK3CG, CDH11, RECQL4, FGR, AFF3, NPR1, TEC, ADGRG4,
DGKB, CSMD3, NEK3, TNNI3K, AURKC, SSU72, CARD10, SULF1, ILK, HSP90AA1, MAP3K4, GLYATL2, CTLA4, DST, CAMK1G, NR2F1, ARID1A, PCNA, CCNE1, UBR5

Set: RERFLCAD2
cell line derived from lung (Cancer Cell Line Encyclopedia)
